PMC8108360-13059 2021 2340 MOESM8 ESM.xlsx-Foglio1-RIS Up-Regulated Genes
Homo sapiens, Enrichr library Rummagene signatures

Study: PMC8108360
Set type: gene sets mined from supplementary tables of open-access papers
Resource: https://rummagene.com/

Labelled up (108):
- ABCA1 (ATP binding cassette subfamily A member 1)
- ACP5 (acid phosphatase 5, tartrate resistant)
- AKR1B1 (aldo-keto reductase family 1 member B)
- ANGPTL4 (angiopoietin like 4)
- BMP2 (bone morphogenetic protein 2)
- BPGM (bisphosphoglycerate mutase)
- CA12 (carbonic anhydrase 12)
- CCL18 (C-C motif chemokine ligand 18)
- CCL20 (C-C motif chemokine ligand 20)
- CCL3 (C-C motif chemokine ligand 3)
- CCL3L1 (C-C motif chemokine ligand 3 like 1)
- CCL3L3 (C-C motif chemokine ligand 3 like 3)
- CEBPD (CCAAT enhancer binding protein delta)
- COL10A1 (collagen type X alpha 1 chain)
- CSF2 (colony stimulating factor 2)
- CSF3 (colony stimulating factor 3)
- CTSK (cathepsin K)
- CXCL1 (C-X-C motif chemokine ligand 1)
- CXCL10 (C-X-C motif chemokine ligand 10)
- CXCL2 (C-X-C motif chemokine ligand 2)
- CXCL3 (C-X-C motif chemokine ligand 3)
- CXCL5 (C-X-C motif chemokine ligand 5)
- CXCL6 (C-X-C motif chemokine ligand 6)
- CYGB (cytoglobin)
- CYP26B1 (cytochrome P450 family 26 subfamily B member 1)
- DIO2 (iodothyronine deiodinase 2)
- DUSP6 (dual specificity phosphatase 6)
- FOLR2 (folate receptor beta)
- FOLR3 (folate receptor gamma)
- FOXQ1 (forkhead box Q1)
- GDF15 (growth differentiation factor 15)
- GFPT2 (glutamine--fructose-6-phosphate transaminase 2)
- GPR68 (G protein-coupled receptor 68)
- H2AC18 (H2A clustered histone 18)
- H2AC19 (H2A clustered histone 19)
- H2AC20 (H2A clustered histone 20)
- HEY1 (hes related family bHLH transcription factor with YRPW motif 1)
- HSD17B14 (hydroxysteroid 17-beta dehydrogenase 14)
- IER3 (immediate early response 3)
- IL11 (interleukin 11)
- IL1A (interleukin 1 alpha)
- IL1B (interleukin 1 beta)
- IL1RAPL1 (interleukin 1 receptor accessory protein like 1)
- IL24 (interleukin 24)
- IL6 (interleukin 6)
- INSIG1 (insulin induced gene 1)
- IRAK2 (interleukin 1 receptor associated kinase 2)
- JUP (junction plakoglobin)
- KCNJ15 (potassium inwardly rectifying channel subfamily J member 15)
- KYNU (kynureninase)
- LIF (LIF interleukin 6 family cytokine)
- LPXN (leupaxin)
- MME (membrane metalloendopeptidase)
- MMP1 (matrix metallopeptidase 1)
- MMP10 (matrix metallopeptidase 10)
- MMP3 (matrix metallopeptidase 3)
- MT1X (metallothionein 1X)
- MT2A (metallothionein 2A)
- MX1 (MX dynamin like GTPase 1)
- MX2 (MX dynamin like GTPase 2)
- NAMPT (nicotinamide phosphoribosyltransferase)
- NDP (norrin cystine knot growth factor NDP)
- NFKBIZ (NFKB inhibitor zeta)
- NINJ1 (ninjurin 1)
- NRG1 (neuregulin 1)
- NTSR1 (neurotensin receptor 1)
- NUDT14 (nudix hydrolase 14)
- OAF (out at first homolog)
- ODC1 (ornithine decarboxylase 1)
- OTUB2 (OTU deubiquitinase, ubiquitin aldehyde binding 2)
- PAPPA (pappalysin 1)
- PDE4B (phosphodiesterase 4B)
- PDPN (podoplanin)
- PTGS2 (prostaglandin-endoperoxide synthase 2)
- QPCT (glutaminyl-peptide cyclotransferase)
- RAB31 (RAB31, member RAS oncogene family)
- RAC2 (Rac family small GTPase 2)
- SAT1 (spermidine/spermine N1-acetyltransferase 1)
- SCG5 (secretogranin V)
- SERPINA9 (serpin family A member 9)
- SERPINB2 (serpin family B member 2)
- SERPINB3 (serpin family B member 3)
- SERPINB4 (serpin family B member 4)
- SERPIND1 (serpin family D member 1)
- SLC11A2 (solute carrier family 11 member 2)
- SLC16A6 (solute carrier family 16 member 6)
- SLC18B1 (solute carrier family 18 member B1)
- SLC20A1 (solute carrier family 20 member 1)
- SLC25A37 (solute carrier family 25 member 37)
- SLC2A6 (solute carrier family 2 member 6)
- SLC6A15 (solute carrier family 6 member 15)
- SOD2 (superoxide dismutase 2)
- SP140 (SP140 nuclear body protein)
- SP140L (SP140 like nuclear body protein)
- SQOR (sulfide quinone oxidoreductase)
- STEAP1 (STEAP family member 1)
- STEAP1B (STEAP family member 1B)
- STX3 (syntaxin 3)
- TAGLN3 (transgelin 3)
- TCIM (transcriptional and immune response regulator)
- TFPI2 (tissue factor pathway inhibitor 2)
- TMEM132A (transmembrane protein 132A)
- TNFAIP3 (TNF alpha induced protein 3)
- TRAF3IP2 (TRAF3 interacting protein 2)
- TRIB1 (tribbles pseudokinase 1)
- TSC22D1 (TSC22 domain family member 1)
- WNT7B (Wnt family member 7B)
- ZC3H12A (zinc finger CCCH-type containing 12A)
